# supravalvular aortic stenosis

Organism: Mus musculus
Source: Rat Genome Database disease ontology annotations
Evidence codes: IAGP association of genotype and phenotype; ISO sequence orthology

An aortic valve stenosis that is characterized by a narrowing of the section of the aorta just above the valve that connects the aorta to the heart.

Genes annotated directly (5):
- Casq2 (calsequestrin 2): onset, ISO PMID:1531837
- Eln (elastin): IAGP from MouseDO; ISO from OMIM; ISO from ClinVar PMID:10190324; 2 more
- Lrp2 (low density lipoprotein receptor-related protein 2): ISO from ClinVar PMID:25741868
- Ptpn11 (protein tyrosine phosphatase, non-receptor type 11): ISO from ClinVar PMID:11704759
- Shoc2 (Shoc2, leucine rich repeat scaffold protein): ISO from ClinVar PMID:22670144

Further genes annotated to more specific terms (18):
Ncf1 Bud23 Rcc1l Gtf2i Dlg4 Fkbp6 Lat2 Eif4h Mlxipl Lox Fzd9 Src Baz1b Dnajc30 Fzd3 Gtf2ird1 Limk1 Clip2

Identifier: DOID:1929
Synonyms: aortic supravalvular stenoses; supravalvar aortic stenosis; supra-valvular aortic stenosis; SVAS
Parent terms: is a aortic valve stenosis
Child terms with annotated genes: Williams-Beuren syndrome (19); Supravalvar Aortic Stenosis, Eisenberg Type (1)
